Organism: Mus musculus
Source: TISSUES (Jensen lab), knowledge channel; confidence from 1 to 5
Aspect: BrendaTissueOBO

Genes annotated directly: confidence 4, UniProtKB-RC (4):
Comp, Col24a1, Fgfrl1, Col23a1

Term: cartilage
A specialized, fibrous connective tissue, forming most of the temporary skeleton of the embryo, providing a model in which most of the bones develop, and constituting an important part of the growth mechanism of the organism. It exists in several types, the most important of which are hyaline cartilage, elastic cartilage, and fibrocartilage. Also used as a general term to designate a mass of such tissue in a particular site in the body.
Identifier: BTO:0000206
Parent terms: is a connective tissue; part of skeletal system
